# negative regulation of TORC2 signaling

Organism: Sus scrofa
Source: Gene Ontology annotations
Aspect: biological process
Evidence codes: IBA biological aspect of ancestor; IEA electronic annotation

Any process that stops, prevents or reduces the frequency, rate or extent of TORC2 signaling.

Genes annotated directly (2):
- RPS6KB1 (ribosomal protein S6 kinase B1): involved in, IEA
- DEPTOR (DEP domain containing MTOR interacting protein): involved in, IBA; IEA

Identifier: GO:1903940
Synonyms: down regulation of TORC2 signal transduction; down regulation of TORC2 signaling; down-regulation of TORC2 signal transduction; down-regulation of TORC2 signaling; downregulation of TORC2 signal transduction; downregulation of TORC2 signaling
Parent terms: is a negative regulation of TOR signaling; is a regulation of TORC2 signaling
Regulates: negatively regulates TORC2 signaling
